Organism: Homo sapiens
Source: GeneSigDB
Tissue: Breast
Study organism: Human
Platform: Custom Oligo Array
Source paper: PMID 20117289, Table2a1

Genes (7):
- ANKRD30A (ankyrin repeat domain 30A)
- CLIC6 (CLIC family member 6)
- COL3A1 (collagen type III alpha 1 chain)
- CST4 (cystatin S)
- GLYATL2 (glycine-N-acyltransferase like 2)
- LRRC17 (leucine rich repeat containing 17)
- TBC1D9 (TBC1 domain family member 9)

Signature: Breast_Broeks09_7genes
Table 2. Top 25 significant genes  differentially expressed between radiation-associated and control tumors  identified with Significant Analysis of Microarrays (SAM) (List of Significant Genes for Delta = 1.444) Top 7 SAM ??positive?? genes
